KLF14 (KLF transcription factor 14)
Homo sapiens, ChEA3 tissue library, colon

Content: genes co-expressed with the factor in samples of this tissue

Co-expressed genes (300):
GJA3, ETV5, MOSPD1, MSX1, ASNS, KREMEN2, VGF, PABIR2, LRWD1, ULBP1, ADRA2C, MAD2L2, DNAJC6, EIF5A2, HCN2, ZKSCAN5, ABTB3, TIAM1, PORCN, SIX4, UNC5A, C19orf81, PSAT1, WDCP, NUP188,
PHTF2, CTR9, DDIAS, STIP1, RUVBL2, FAM3C, PPP2R2C, BAIAP2, EIF2S1, CAMK2N2, SLC3A2, DHX33, GPRIN1, HESX1, CCNB3, CILP2, USP39, DMKN, RPA1, ICAM5, MFSD12, MCM7, PIMREG, SRXN1, PRPF4,
RINT1, WDR54, NAT16, FBXL16, ERCC2, PRRT4, CDC6, SCRN1, LRRC20, FOXL2, STMN3, RBP1, ELOVL3, KLHL21, NCAPD2, KLC3, FIGNL1, CGB3, NXPH4, UBE2S, CBARP, AIF1L, OSGIN2, SPTB, CTB-60B18.6,
STK32C, KIF4A, CGB7, CHPF, GTF2H3, AASDHPPT, NXN, WNT6, CAMSAP1, PRDX1, ATP6V1E2, GEMIN4, DHX40, QSOX2, PRR18, PPME1, NOC2L, CKAP2L, RAE1, DNAAF3, SLC7A5, BUB1, LMBR1, CKAP5, CGB8,
PPP4R4, CYSRT1, CCT4, NPTXR, ZSCAN21, TMPRSS9, PDP1, EGR4, ASB6, FGFRL1, IGSF9B, ANLN, RP11-216M21.4, APEX2, TMEM198, CD164L2, CSNK2A1, ODC1, CCT8, ZIC2, SGO2, FAHD2B, POLD1, LIMK1, CDCA4,
HMGA1, MTHFD2, KLHL29, NCAPD3, AC004967.7, NSMF, CCT7, PPAT, XPO5, HMGA1P5, TAFA3, GTF3C4, HMGXB3, CKS2, DUSP6, HSPA12A, RAD23B, GART, RRP1B, CDC20, GEMIN5, DNAAF5, PHF13, SMCO2, POMGNT2,
STRA6, CENPO, RTBDN, RP11-305F5.2, LHB, SAE1, CST9, ACTG1, POLR1E, SYT3, ADNP2, FTSJ1, SMKR1, FSCN1, CHAMP1, NUP98, ALS2, CADM4, MCM6, KRT23, ERRFI1, MYEOV, ETF1, BCL2L1, HDAC3,
INTS1, RNF182, SLC4A3, FAM220A, AREG, GAD1, PIERCE1, AMOTL2, MAP3K9, KRT74, HBE1, NCAPG2, SAV1, TSSK5P, RABEP1, CYTH3, YRDC, CTNNAL1, AMZ2, CCT6A, DBF4, EIF5A, CCT2, SERTAD2, PRPF8,
CAD, ABCF2, CBX8, MRM2, YWHAQ, HOMER1, CDCA5, JPH3, HOXB8, ELP1, UTP14A, PNO1, INCENP, ARL14EPL, PASD1, BUD23, SH2D5, ABHD10, POM121C, FANCG, CKAP2, XTBD1, HOXC9, PRR20A, PRR20B,
PRR20D, PRR20E, PDAP1, DLX4, UBE2O, FUBP3, FBXO41, RFC2, NSUN5, ZNF473, ENTR1, CTU2, UBA1, ACOT7, PCGF6, PRR20C, AC093616.4, URB1, GATAD2A, KDM4D, TSEN34, AURKB, DVL2, HABP4, TEKTIP1,
XRN2, GANAB, GMPS, TOMM34, OSBPL3, RGS9BP, SLBP, TRIM28, ACTR5, COL9A3, TMEM201, KRT71, HPCAL4, TMEM270, KCNJ12, STX1A, RNF224, HEATR6, ARID3C, ESPL1, NKRF, BICD2, ERICH2, TPX2, GFY,
SLC48A1, MRGBP, UTP4, GPC1, TCFL5, PI4K2A, FOXM1, SPINDOC, FGF18, FAM234B, PMPCA, WNT16, NCAPG, NAT14, RARS1, ANKRD63, API5, KPNA2, AP3S1, TNFRSF12A, MAFA, WDR5, GCC1, PPM1J, ARHGAP40
